microRNA set: MCPH1
Species: Homo sapiens
Database: miEAA, miRTarBase mature

microRNAs (3):
hsa-miR-10a-5p, hsa-miR-15b-5p, hsa-miR-335-5p
